Organism: Bos taurus
Source: Gene Ontology annotations
Aspect: biological process
Evidence codes: ISS sequence or structural similarity

Genes annotated directly (1):
- YTHDF2 (YTH N6-methyladenosine RNA binding protein F2): involved in, ISS

GO term: endothelial to hematopoietic transition
The generation of hematopoietic stem cells from hemogenic endothelial cells by a process that includes tight-junction dissolution and loss of cell polarity followed by delamination from the endothelium.
Identifier: GO:0098508
Parent terms: is a cell morphogenesis; is a delamination
